TestisLeydigCell
Homo sapiens, Enrichr library Human Gene Atlas

Set type: genes expressed above or below average in a tissue or tissue sample
Resource: http://biogps.org/downloads/

Genes (106):
- ADAM7 (ADAM metallopeptidase domain 7)
- ADGRG2 (adhesion G protein-coupled receptor G2)
- AGBL5 (AGBL carboxypeptidase 5)
- ALMS1 (ALMS1 centrosome and basal body associated protein)
- B9D2 (B9 domain containing 2)
- BBS5 (Bardet-Biedl syndrome 5)
- BOD1 (biorientation of chromosomes in cell division 1)
- BRAP (BRCA1 associated protein)
- C20orf141 (chromosome 20 open reading frame 141)
- CATSPERT (catsper channel auxiliary subunit tau)
- CCDC171 (coiled-coil domain containing 171)
- CCDC186 (coiled-coil domain containing 186)
- CEP126 (centrosomal protein 126)
- CEP43 (centrosomal protein 43)
- CFAP210 (cilia and flagella associated protein 210)
- CFAP53 (cilia and flagella associated protein 53)
- CNTD1 (cyclin N-terminal domain containing 1)
- COIL (coilin)
- CRISP1 (cysteine rich secretory protein 1)
- CSPP1 (centrosome and spindle pole associated protein 1)
- CST11 (cystatin 11)
- DALRD3 (DALR anticodon binding domain containing 3)
- DAW1 (dynein assembly factor with WD repeats 1)
- DCAF4 (DDB1 and CUL4 associated factor 4)
- DDX25 (DEAD-box helicase 25)
- DEFB118 (defensin beta 118)
- DEFB127 (defensin beta 127)
- DMRTB1 (DMRT like family B with proline rich C-terminal 1)
- DNAI7 (dynein axonemal intermediate chain 7)
- DYDC1 (DPY30 domain containing 1)
- DYNLT2 (dynein light chain Tctex-type 2)
- DZIP1 (DAZ interacting zinc finger protein 1)
- EDDM3B (epididymal protein 3B)
- EEF1D (eukaryotic translation elongation factor 1 delta)
- ELSPBP1 (epididymal sperm binding protein 1)
- EXOC5 (exocyst complex component 5)
- FAM149B1 (family with sequence similarity 149 member B1)
- FBXL20 (F-box and leucine rich repeat protein 20)
- GARIN4 (golgi associated RAB2 interactor family member 4)
- GKAP1 (G kinase anchoring protein 1)
- GPX5 (glutathione peroxidase 5)
- GULP1 (GULP PTB domain containing engulfment adaptor 1)
- H2AP (H2A.P histone)
- HORMAD1 (HORMA domain containing 1)
- HOXD8 (homeobox D8)
- IFT122 (intraflagellar transport 122)
- IFT81 (intraflagellar transport 81)
- INSL3 (insulin like 3)
- IQCE (IQ motif containing E)
- IQCN (IQ motif containing N)
- JADE3 (jade family PHD finger 3)
- KCTD19 (potassium channel tetramerization domain containing 19)
- LCN6 (lipocalin 6)
- LCN8 (lipocalin 8)
- LDHC (lactate dehydrogenase C)
- LIPI (lipase I)
- LL22NC01-81G9.2
- LOC100292534
- LOC120379
- LOC150759
- LOC81691
- LOC90693
- LOC90826
- LRRFIP2 (LRR binding FLII interacting protein 2)
- MED21 (mediator complex subunit 21)
- MGC33657
- MNS1 (meiosis specific nuclear structural 1)
- MUC15 (mucin 15, cell surface associated)
- NPC2 (NPC intracellular cholesterol transporter 2)
- NR2C2 (nuclear receptor subfamily 2 group C member 2)
- NUP210L (nucleoporin 210 like)
- OR4N3P (olfactory receptor family 4 subfamily N member 3 pseudogene)
- OTUD4 (OTU deubiquitinase 4)
- OVOL1 (ovo like transcriptional repressor 1)
- PDILT (protein disulfide isomerase like, testis expressed)
- PIWIL1 (piwi like RNA-mediated gene silencing 1)
- PPP2R1B (protein phosphatase 2 scaffold subunit Abeta)
- PPP3R2 (protein phosphatase 3 regulatory subunit B, beta)
- RANBP9 (RAN binding protein 9)
- RFX2 (regulatory factor X2)
- RNASE11 (ribonuclease A family member 11 (inactive))
- RNF17 (ring finger protein 17)
- RNFT1 (ring finger protein, transmembrane 1)
- SHCBP1L (SHC binding and spindle associated 1 like)
- SLAIN2 (SLAIN family member 2)
- SLC30A5 (solute carrier family 30 member 5)
- SOCS7 (suppressor of cytokine signaling 7)
- SPACA9 (sperm acrosome associated 9)
- SPAG11B (sperm associated antigen 11B)
- SPAG17 (sperm associated antigen 17)
- SPATA16 (spermatogenesis associated 16)
- SPATA22 (spermatogenesis associated 22)
- SPDYA (speedy/RINGO cell cycle regulator family member A)
- SPINK2 (serine peptidase inhibitor Kazal type 2)
- SSX1 (SSX family member 1)
- SSX3 (SSX family member 3)
- SYCP2 (synaptonemal complex protein 2)
- TDRD9 (tudor domain containing 9)
- TEX13A (testis expressed 13A)
- TEX30 (testis expressed 30)
- TKTL2 (transketolase like 2)
- TPT1P8 (TPT1 pseudogene 8)
- TPTE (transmembrane phosphatase with tensin homology)
- WDR48 (WD repeat domain 48)
- YPEL1 (yippee like 1)
- ZBTB44 (zinc finger and BTB domain containing 44)
